GOBP_THALAMUS_DEVELOPMENT
Homo sapiens, MSigDB 2026.2.Hs, GO biological process

thalamus development

Exact source: GO:0021794

Members (7):
CHRNB2, CNTNAP2, FOXB1, OGDH, PTCHD1, SRD5A1, UQCRQ
